NCI-H1623
Homo sapiens, Harmonizome dataset Sanger Dependency Map Cancer Cell Line Proteomics

cell line derived from Non-Small Cell Lung Carcinoma Metastasis (Cell Model Passports, SIDM00747)

Link: https://cellmodelpassports.sanger.ac.uk/passports/SIDM00747
Set type: cell line
Association: gene-cell line associations by differential expression of genes across cell lines
Measurement: protein expression by mass spectrometry

Higher abundance (97):
ACAA1, ACSL5, ADAR, AGPS, ARL8B, ASPH, ATP4A, CAAP1, CHCHD3, CHTOP, CIP2A, CPS1, CTSL, DHFR, DHRS4, DHX38, ECH1, EDN3, EPHX1, ETFB, FDX1, FECH, FHOD1, GCLM, GGH,
GNL1, GRIPAP1, HADHA, HADHB, HAUS8, HAX1, HDHD3, HNRNPA2B1, HNRNPA3, HNRNPC, IKBIP, IMMT, ITIH2, L1RE1, LACTB2, LEMD3, LIG3, LIMCH1, LPGAT1, MED4, MFF, MFGE8, MGST1, MT-ATP8, MTHFD2,
MTIF3, MYH14, MYO19, NDUFB1, NOTCH3, NPR2, NSMCE1, PNKP, POLR1E, PPA2, PUM1, RAB10, RAB13, RABGAP1L, RDH14, RMDN1, RMDN3, RNF213, RPRD2, SARS2, SERPIND1, SFPQ, SFXN1, SIPA1, SLTM,
SON, SRXN1, STAM2, SUN5, TADA1, TDRKH, TM9SF2, TOMM22, TOMM6, TREX1, TSC2, TSR1, TSTD1, TTC22, UQCRB, VSIG10L, WDR46, YBEY, YEATS4, ZMYND11, ZNF638, ZNHIT2

Lower abundance (99):
EXOSC3 PSMB3 DDB1 PSMD13 TRAPPC8 CHAF1B RANGAP1 UBE4A TSNAX VPS35 RNMT SNX4 ZNF598 NCAPH UBA6 C9orf40 PAICS TSN DYNLRB1 CBLL1 ATP6AP2 TXNDC17 PSMF1 PRPS1 CSF3
CNN3 USO1 RFC5 EIF5B DENR SIGIRR UBE2V1 MOCS1 TPP2 GAPVD1 ARL2 GYS1 VIP CRKL NAALAD2 PBK RWDD3 ARFGAP2 ALDH18A1 PFDN4 TEX2 EDC4 AKR7A2 COPE CDK1
TCP1 ATP1A2 LARP1 IRF2BP2 NMNAT3 IPO5 PTPN11 CCT4 VPS41 RPL26 CCM2 COPB1 GVINP1 PALS1 GYG1 ETF1 CCT6B PPP1R14B ZMYND8 APEX1 PPM1A NDUFAF4 ERVK-5 CCT7 DBNL
COG6 VTA1 LLPH AMPD2 EPS15L1 NLGN1 THEM4 MEAF6 OTUD4 PAK1IP1 PSMB4 EIF2AK4 SEC23IP ASPSCR1 SRFBP1 COG5 NRM BSDC1 CCT5 VKORC1L1 GPATCH11 EIF3L WDR82 EIF4A1
